Organism: Homo sapiens
Source: miEAA, NPInter precursor

microRNAs (1):
- hsa-mir-320a

microRNA set: NONHSAG027070
